Organism: Bos taurus
Source: Gene Ontology annotations
Aspect: biological process
Evidence codes: IBA biological aspect of ancestor; IEA electronic annotation; ISS sequence or structural similarity

Genes annotated directly (2):
- TUT1 (terminal uridylyl transferase 1, U6 snRNA-specific): involved in, ISS
- USB1 (U6 snRNA biogenesis phosphodiesterase 1): involved in, IEA; ISS; IBA

GO term: U6 snRNA 3'-end processing
Any process involved in forming the mature 3' end of a U6 snRNA molecule.
Identifier: GO:0034477
Synonyms: U6 snRNA 3' end processing
Parent terms: is a snRNA 3'-end processing
